Transcription factor: DMRT3 (doublesex and mab-3 related transcription factor 3)
Species: Homo sapiens
Database: ChEA3 tissue library, urinary
Content: genes co-expressed with the factor in samples of this tissue

Co-expressed genes (300):
COL2A1, SHISA8, PLPPR3, CDH24, HOXC6, ECEL1, ARHGAP33, EYA1, SLIT1, COL9A2, SIX2, HOXC5, DISP3, UNCX, CCDC74B, HOXC8, TRPM5, REC8, SHD, KCNN1, MMP23B, B4GALNT4, COL13A1, SPSB4, ST8SIA2,
MSI1, ELAVL4, ROR2, RP11-261B23.1, CNTFR, PIANP, HOXD10, HOXC9, C2CD4C, BRSK1, FBN3, PTOV1, HOXC4, SOBP, H2BW2, SIX5, ANO8, PABPN1, HOXA5, AKAP8L, PAX2, BMPER, NNAT, HOXD9, RP11-440D17.1,
HOXD11, LYPD1, C20orf96, MEOX1, AC139712.2, MAGED4B, BAHCC1, CCDC154, EMILIN3, UNC5C, MXD3, MIB2, HOXB5, MRPS21P7, UNK, FTH1P6, RPS27P25, ZSCAN1, C1QTNF4, RP13-395E19.2, COL9A1, SAMD11, NR2F1, GNB3, HOXA4,
GAPDHP66, UBALD1, RP11-261B23.2, OR52R1, TTC28, STOX2, CHRNA7, BCL7A, MDK, DPYSL4, MEX3A, PCBP4, RP11-129O7.2, ZMAT4, MPP3, MPPED1, ATAT1, ITGA8, CACNB1, CITED1, GTF2IRD1, ANKRD13B, SRF, SCX, PRRT2,
SRRT, SCNN1D, CDH20, RP13-395E19.4, SHC2, NUP58P1, GOLGA2P7, RRP7BP, EVL, ATXN7L2, PCDH15, HEXD, RP11-579O24.1, SEPTIN6, GPR173, CORO6, IZUMO4, AUTS2, OR51A7, CHTF18, WASF3, RP11-213G2.5, FGF17, H1-10, TSPOAP1,
DENND5B, PTMS, FGD1, AGER, KDM2B, RCOR2, SMARCA4, AC009336.19, PLEKHG4B, KCNH2, ZNF516, EBF4, RPS26P11, PPP2R3B, ADM5, EFS, CBX2, TRDN, CDH15, PCED1A, HOXA2, B4GALNT3, IGDCC3, ABCC8, USP42,
EFNB3, MARCKSL1, APBA2, RP11-57G22.1, RHPN1, CHRNA1, ILF3, DBN1, FBXO10, VSTM2B, ZNF385C, MATCAP1, FAM171A2, DDX56, GABBR1, TTC24, OR51A3P, DMPK, LPAR2, ADGRG2, STMN1, PRR36, LUC7L3, NPAS4, KMT5C,
CES5AP1, BGLAP, SPTB, CBX8, COL11A2, ELOBP4, LMX1B, ADGRL1, HOXC10, KNDC1, STOX1, DCAF15, VN1R1, TRABD2B, SSBP3, TNFRSF25, PI4KAP1, PRSS50, CTD-2521M24.13, TMEM100, AL513523.1, AL513523.2, CLASRP, UNC5B, UBE2I,
PLEKHG2, TSC2, CEP131, HOXB6, TMEM240, CASKIN1, CCDC74A, RP11-33E24.3, KLHL14, SSBP4, SMARCD1, TTF1, HOXA3, ZNF423, PLA2G4B, CHD7, NLGN2, SARS2, CRTC1, RP11-129I12.3, TGIF2, CACHD1, TEAD2, CTXN1, IP6K2,
ANKRD11, RTL5, CHST1, OR6V1, CTC-563A5.4, NOVA1, MED24, RPS15AP6, CDK11B, TRIM28, RADIL, ULK1, RP11-96L14.8, SMARCD3, CENPT, PI4KAP2, DYRK1B, CCDC136, COL26A1, SIX1, BRAT1, KIF22, EHMT2, OR51A9P, PRTG,
THOC6, MFAP2, PCDHGC3, CNTROB, PAGR1, GIGYF1, RBM10, SMO, SNRNP70, CCDC88C, COPG2, CHN1, BRICD5, RP11-524C21.1, KIF7, MAP2K7, CHRND, HOXD4, SELENOV, AMPH, CTB-50L17.10, NASP, SLC22A17, REEP2, PHF21B,
DXO, BOC, OR51F1, MEF2B, MACROH2A2, TROAP, MAMSTR, RANBP3, TCF3, RP13-608F4.5, RP11-697E2.9, ACIN1, MTA1, TJAP1, RP11-440D17.2, ACAP3, DNM1, CASP9, ZNF48, SOX12, ZMYM3, CRIPTOP7, DGKK, PDCD7, RP1-34B20.19
